Set: cholesterol catabolic process (GO:0006707)
Species: Drosophila melanogaster
Database: FlyEnrichr library GO Biological Process GeneRIF Predicted zscore
Set type: genes predicted for the term from their co-expression with genes already linked to it

Genes (70):
Acsl, AdamTS-A, anchor, Arr2, bdl, Blimp-1, btl, CarT, cry, Culd, Cyp6g2, Dad, dally, speck, Dif, dsb, eas, Egfr, Fbxl4, Gk1, Gli, GNBP3, GstE14, HDAC6, Idgf4,
Idh, if, inaD, Inx3, jar, Lapsyn, Lpin, lqf, ltl, Mhcl, modSP, Ncc69, nec, Nha2, ninaB, ninaC, ninaE, noc, norpA, Npc1a, Oda, ouib, Pdh, per, PGRP-LC,
phtm, PKD, Pkn, Pph13, pug, Rh5, shf, sog, SPE, Start1, stops, t, tim, trp, tsl, vvl, wdp, whd, wit, wnd
